Organism: Homo sapiens
Source: Gene Ontology annotations
Aspect: cellular component
Evidence codes: IDA direct assay

Genes annotated directly (1):
- SERPINA5 (serpin family A member 5): part of, IDA PMID:10340997; IDA PMID:3501295; IDA PMID:8536714

GO term: protein C inhibitor-PLAU complex
A heterodimeric protein complex that contains protein C inhibitor (SERPINA5) and urokinase-type plasminogen activator (PLAU); formation of the complex inhibits the serine protease activity of urokinase-type plasminogen activator.
Identifier: GO:0036027
Synonyms: PCI-PLAU complex; plasma serine protease inhibitor-PLAU complex; protein C inhibitor-U-plasminogen activator complex; protein C inhibitor-uPA complex; protein C inhibitor-urokinase-type plasminogen activator complex; serpin A5-PLAU complex
Parent terms: is a serine protease inhibitor complex
